Organism: Caenorhabditis elegans
Source: WormBase anatomy annotations

Genes expressed here (16):
- kin-20 (Casein kinase I isoform delta): WBPaper00059048
- dop-3 (Dopamine receptor 3): WBPaper00060815
- ceh-13 (Homeobox protein ceh-13): WBPaper00060123 | enriched, WBPaper00066550
- ina-1 (Integrin alpha ina-1): WBPaper00057276
- ced-10 (Ras-related protein ced-10): WBPaper00005004
- lin-41 (Protein lin-41): WBPaper00061922
- nmgp-1 (Neuronal Membrane GlycoProtein): WBPaper00062210
- mab-5 (Homeobox protein mab-5): WBPaper00060123; WBPaper00062521
- unc-25 (Glutamate decarboxylase;Glutamate decarboxylase 1): WBPaper00003350; WBPaper00003619; WBPaper00050266; 1 more | enriched, WBPaper00061651
- unc-30 (Homeobox domain-containing protein;Homeobox protein unc-30): WBPaper00059042; WBPaper00060123 | enriched, WBPaper00061651
- unc-47 (Vesicular GABA transporter): WBPaper00002911; WBPaper00003619; WBPaper00050266 | enriched, WBPaper00061651
- flp-3 (TPLGTMRF-amide): WBPaper00060815
- unc-46 (Lysosome-associated membrane glycoprotein 5): WBPaper00050266; WBPaper00060815 | enriched, WBPaper00061651
- unc-55 (Nuclear hormone receptor unc-55): WBPaper00041941
- npr-1 (Neuropeptide receptor npr-1): WBPaper00005157
- lin-39 (Homeobox protein lin-39): WBPaper00059042; WBPaper00060123; WBPaper00062521 | enriched, WBPaper00066550

Genes expressed here: WBPaper00060123 (20):
- alr-1 (Homeobox ARX homolog alr-1)
- ceh-100 (Homeobox domain-containing protein)
- ceh-18 (Homeobox protein ceh-18;POU domain protein)
- ceh-20 (Homeobox protein ceh-20)
- ceh-21 (Homeobox protein ceh-21)
- ceh-30 (Homeobox protein ceh-30)
- ceh-38 (Homeobox protein ceh-38;One cut domain family member)
- ceh-39 (Homeobox protein ceh-39)
- ceh-41 (Homeobox domain-containing protein)
- ceh-44 (Homeobox protein cut-like ceh-44)
- ceh-48 (One cut domain family member)
- ceh-58 (Homeobox domain-containing protein)
- ceh-74 (Homeobox domain-containing protein)
- ceh-82 (Homeobox domain-containing protein)
- ceh-88 (Homeobox domain-containing protein)
- ceh-89 (Homeodomain-only protein)
- dve-1 (Homeobox protein dve-1)
- nsy-7 (Transcription factor nsy-7)
- unc-62 (Homeobox protein unc-62)
- zag-1 (Zinc finger E-box-binding homeobox protein zag-1)

Genes expressed here: enriched, WBPaper00061651 (52):
unc-76 C06E7.2 ZK121.2 rilp-1 unc-70 tpan-1 nssp-19 aat-3 F21D12.3 cle-1 smvt-1 oig-1 cah-2 T13A10.2 ctc-2 F28E10.1 hsp-70 C46C2.2 tsp-7 T20B3.14 mua-3 H14E04.3 snb-1 nac-3 mab-9
Y43F8B.2 R05D7.3 cebp-1 ttr-39 twk-46 eat-6 rskn-1 unc-18 lntl-1 nlp-15 T05H10.1 F46A8.13 Y53F4B.45 kcc-2 ears-1 Y67D8C.9 pck-1 F58F9.1 W07E11.1 glna-3 madd-4 ctc-3 ZK54.3 pfn-1 M04F3.4
tent-5 F14B8.5

Genes expressed here: enriched, WBPaper00061651; WBPaper00066550 (18):
E04F6.10 chdp-1 ilys-4 nlp-78 unc-115 nssp-12 zip-2 Y64G10A.7 spi-4 twk-43 D1079.1 F54E12.2 Y54E2A.10 nssp-7 ZK380.6 flp-15 ubq-1 ida-1

Genes expressed here: enriched, WBPaper00066550 (71):
frpr-7, nssp-32, lurp-1, F55C10.5, flp-9, F11D5.1, npr-25, mom-5, T10B10.4, txt-13, acy-4, lrch-1, acr-9, git-1, tyra-2, F39B3.7, VM106R.1, R10E11.6, mec-12, mboa-1, mig-13, sym-3, cox-7C, pck-2, F13E6.1,
F52D10.2, lgc-50, nssp-58, prk-1, ser-2, gnrr-1, cal-2, pha-1, F22B7.9, pccb-1, nlp-61, lgc-9, pdhk-2, cwn-2, btbd-10, F45E1.1, des-2, ckr-2, ZK652.8, cpd-2, CD4.1, exp-2, Y41C4A.17, unc-54, T07F12.4,
hosl-1, F26E4.3, aqp-2, pxn-1, twk-30, hpo-28, mboa-7, str-155, lev-11, R05G6.10, nosr-1, E04F6.9, unc-57, msa-1, F38B2.4, frm-1, linc-7, nlp-13, C34B2.9, faxc-1, nas-29

Structure: VD6
Ventral cord motor neuron, innervates ventral body muscles, probably reciprocal inhibitor
Identifier: WBbt:0004599
Parent terms: is a ventral cord neuron; is a VD neuron
